Organism: Homo sapiens
Source: miEAA, miRTarBase mature

microRNAs (1):
hsa-miR-381-3p

microRNA set: NAP1L5
